Set: PMC7889351-6664453.f1.docx-23-Up Regulate Genes In Bone Marrow Cells
Species: Homo sapiens
Database: Enrichr library Rummagene signatures
Study: PMC7889351
Set type: gene sets mined from supplementary tables of open-access papers
Resource: https://rummagene.com/

Labelled up (44):
- ABCA1 (ATP binding cassette subfamily A member 1)
- ACSL1 (acyl-CoA synthetase long chain family member 1)
- ARHGEF1 (Rho guanine nucleotide exchange factor 1)
- BLNK (B cell linker)
- BMP2 (bone morphogenetic protein 2)
- CCK (cholecystokinin)
- CCNG2 (cyclin G2)
- COPZ2 (coat protein complex I subunit zeta 2)
- COQ10B (coenzyme Q10B)
- ELL2 (elongation factor for RNA polymerase II 2)
- EXOC3L4 (exocyst complex component 3 like 4)
- FUBP1 (far upstream element binding protein 1)
- FYN (FYN proto-oncogene, Src family tyrosine kinase)
- GAS2 (growth arrest specific 2)
- GMCL1 (germ cell-less 1, spermatogenesis associated)
- GMCL2 (germ cell-less 2, spermatogenesis associated)
- GPX3 (glutathione peroxidase 3)
- HERPUD1 (homocysteine inducible ER protein with ubiquitin like domain 1)
- IRGQ (immunity related GTPase Q)
- LMAN1 (lectin, mannose binding 1)
- MAP3K14 (mitogen-activated protein kinase kinase kinase 14)
- METRNL (meteorin like, glial cell differentiation regulator)
- MMP13 (matrix metallopeptidase 13)
- MXD1 (MAX dimerization protein 1)
- NFKBIA (NFKB inhibitor alpha)
- PARVA (parvin alpha)
- PDGFRL (platelet derived growth factor receptor like)
- PFKFB3 (6-phosphofructo-2-kinase/fructose-2,6-biphosphatase 3)
- PLCG1 (phospholipase C gamma 1)
- PLK2 (polo like kinase 2)
- POLR3D (RNA polymerase III subunit D)
- POLR3F (RNA polymerase III subunit F)
- PPFIBP1 (PPFIB scaffold protein 1)
- PPP1R10 (protein phosphatase 1 regulatory subunit 10)
- PTPN4 (protein tyrosine phosphatase non-receptor type 4)
- RAPH1 (Ras association (RalGDS/AF-6) and pleckstrin homology domains 1)
- RASSF1 (Ras association domain family member 1)
- RNF19A (ring finger protein 19A, RBR E3 ubiquitin protein ligase)
- SLC4A7 (solute carrier family 4 member 7)
- SOS1 (SOS Ras/Rac guanine nucleotide exchange factor 1)
- SSR1 (signal sequence receptor subunit 1)
- STRN3 (striatin 3)
- TBPL1 (TATA-box binding protein like 1)
- TRPS1 (transcriptional repressor GATA binding 1)
